Organism: Homo sapiens
Source: CellMarker 2.0
Tissue: Undefined
Condition: Melanoma

Marker genes (1):
- CD19 (CD19 molecule): experiment (PMID 31942075)

Cell type: Double-negative B cell, Undefined, Melanoma
Cell Ontology: CL:0000236
Papers: B cells and tertiary lymphoid structures promote immunotherapy response. Nature 2020 (PMID 31942075)
